Legionella pneumophila: curated Gene Ontology annotations
Source: UniProt-GOA
Evidence codes: EXP inferred from experiment; IDA direct assay; IPI physical interaction; ISS sequence or structural similarity

adhesion of symbiont to host cell (biological process, GO:0044650)
- omp28 (Major outer membrane protein): involved in, IDA (occurs in epithelial cell of cervix) PMID:9746556

lipid A biosynthetic process (biological process, GO:0009245)
- pagP (Lipid A acyltransferase PagP): involved in, ISS

protein adenylylation (biological process, GO:0018117)
- drrA (Multifunctional virulence effector protein DrrA): involved in, IDA PMID:20651120

protein guanylylation (biological process, GO:0018260)
- drrA: involved in, IDA PMID:20651120

regulation of GTPase activity (biological process, GO:0043087)
- drrA: involved in, IDA PMID:20651120

symbiont-mediated evasion of recognition by host antimicrobial peptide (biological process, GO:0141179)
- pagP: involved in, EXP PMID:11401964

symbiont-mediated suppression of host phagosome maturation (biological process, GO:0141158)
- LPC_0242 (RavD): involved in, EXP PMID:30733336

AMPylase activity (molecular function, GO:0070733)
- drrA: enables, IDA PMID:20651120

O-palmitoyltransferase activity (molecular function, GO:0016416)
- pagP: enables, ISS

aspartic-type endopeptidase activity (molecular function, GO:0004190)
- pilD (Prepilin leader peptidase/N-methyltransferase): enables, ISS

guanyl-nucleotide exchange factor activity (molecular function, GO:0005085)
- drrA: enables, IDA PMID:16906144

identical protein binding (molecular function, GO:0042802)
- icmQ (IcmQ protein): enables, IPI with UniProtKB:O54635 PMID:19368892
- icmR (IcmR middle region domain-containing protein): enables, IPI with UniProtKB:O54568 PMID:19368892

phosphatidylinositol-4-phosphate binding (molecular function, GO:0070273)
- drrA: enables, IDA PMID:19095644

protein binding (molecular function, GO:0005515)
- lepB (Type IV secretion protein Dot): enables, IPI with UniProtKB:P62820-1 PMID:17952054
- drrA: enables, IPI with UniProtKB:P62820-1 PMID:20176951; enables, IPI with UniProtKB:P62820 PMID:30323948
- icmQ: enables, IPI with UniProtKB:O54568 PMID:19368892
- icmR: enables, IPI with UniProtKB:O54635 PMID:19368892
- flaA (Flagellin): enables, IPI with UniProtKB:Q9JIB6 PMID:21918512; enables, IPI with UniProtKB:Q9NPP4-1 PMID:21918512; enables, IPI with UniProtKB:Q9R016 PMID:21918512

protein guanylyltransferase activity (molecular function, GO:0044600)
- drrA: enables, IDA PMID:20651120

small GTPase binding (molecular function, GO:0031267)
- drrA: enables, IDA PMID:20651120

cell outer membrane (cellular component, GO:0009279)
- pagP: located in, ISS

cytoplasm (cellular component, GO:0005737)
- lvgA (Type 4 adapter protein LvgA): located in, ISS

extracellular region (cellular component, GO:0005576)
- drrA: located in, EXP PMID:19095644

host cell cytoplasmic vesicle (cellular component, GO:0044161)
- drrA: located in, IDA PMID:19095644; located in, IDA PMID:16906144

host cell cytoplasmic vesicle membrane (cellular component, GO:0044162)
- drrA: located in, EXP PMID:16906144

plasma membrane (cellular component, GO:0005886)
- feoB (Fe(2+) transporter FeoB): located in, ISS
- pilD: located in, ISS
